Organism: Homo sapiens
Source: miEAA, miRPathDB KEGG mature

microRNAs (3):
hsa-miR-376c-3p hsa-miR-6509-3p hsa-miR-4645-3p

microRNA set: Steroid hormone biosynthesis
